# bronchiectasis and nasal polyposis

Organism: Rattus norvegicus
Source: Rat Genome Database disease ontology annotations
Evidence codes: ISO sequence orthology

A respiratory system disease characterized by bronchiectasis, chronic infection of the airways, pronounced chronic rhinosinusitis, and nasal polyposis that has material basis in homozygous or compound heterozygous mutation in the WFDC2 gene on chromosome 20q13.

Genes annotated directly (1):
- Wfdc2 (WAP four-disulfide core domain 2): ISO from OMIM; ISO from ClinVar PMID:25741868

Identifier: DOID:0070851
Synonyms: BENP
Parent terms: is a autosomal recessive disease; is a Nasal Polyps; is a bronchiectasis
